Progressive non-fluent aphasia
Homo sapiens, Enrichr library Rare Diseases AutoRIF Gene Lists

Set type: genes associated with a disease
Resource: https://amp.pharm.mssm.edu/geneshot/

Genes (56):
ACE, ACR, ADM, ANG, APOE, APP, ARC, ARHGAP35, ASL, C9, C9orf72, CA1, CA2, CA3, CAD, CBS, CHMP2B, CIC, CIT, CSF1R, CTSC, ECD, ELL, FAS, FUS,
GAA, GDA, GRN, HP, INHA, KIT, LPA, LRRK2, LTA, MAPT, MARCO, MPG, PALM, PLN, POLE, POLK, PPA1, PRKN, PRNP, PSEN1, RAB38, SERPINA1, SNCA, SPN, SQSTM1,
TARDBP, TLE5, TOMM40, TREM2, VCP, WNT3A
